DisGeNET
Organism: Homo sapiens
Source: Enrichr
Each entry lists genes associated with a disease.

ABCB1, ERBB2, BRCA1, MET, EGFR, NR3C1, TP53, CCN6 (Metaplastic breast carcinoma)
PIK3CA, CX3CR1, CCR7, KRAS, CCR6, DCAF6, EGFR (Metastases to adrenals)
EGF, PIK3CB, PIK3CA, PIK3CD, EGFR, PIK3CG (Metastatic Endometrial Carcinoma)
DRD2, TAAR1, COMT, DRD4, SLC6A4 (Methamphetamine abuse)
SRC, PRDX1, MTHFR, VTRNA2-1, CBLC, MMACHC, VAV1 (Methylmalonic acidemia with homocystinuria)
PRCC, NONO, SFPQ, CLTC, TFE3, ASPSCR1, TFEB (MiT family translocation renal cell carcinoma)
KCNJ11, ABCC8, STAT3, PDX1, INS, GCK (Microalbuminuria)
ADIPOQ, MIR145, ALB, CAPG, CD46, AMOT (Microalbuminuric diabetic nephropathy)
GUCY2C, LMOD1, SOX10, MYH11, MYLK, ACTG2 (Microcolon)
GUCY2C, LMOD1, SOX10, MYH11, MYLK, ACTG2 (Microcolon on contrast enema)
MME, CTNNB1, DICER1, VIM, FOXL2 (Microcystic stromal tumor)
SLC25A38, GLRX5, SLC11A2, TRNT1, STEAP3 (Microcytosis)
TENM3, SHH, RBP4, ABCB6, GDF3, STRA6, GDF6, VSX2 (Microphthalmia associated with colobomatous cyst)
TSEN34, ATXN7, TTPA, CLN6, TSEN2, TSEN54 (Micropsia)
IMMT, MYO5B, RAB8A, PDK1, STX3, EZR, RAB11A, CDC42 (Microvillus inclusion disease)
HSH2D, EFNB1, CHD7, ALX3, ALX1 (Midline facial cleft - Tessier cleft 0)
KCNT1, IDUA, SCN8A, SLC25A22, PLCB1 (Migrating partial seizures in infancy)
PER3, TAL1, NPY, KRT7, SCLY, MTOR (Mild depression)
ADAMTS3, CCBE1, CDAN1, IGFALS, PRKAR1A, FAT4 (Mild growth deficiency)
COX8A, F8, VWF, CACNA2D2, HLA-DRA, AVP, HLA-DRB1, RBM45 (Mild hereditary factor VIII deficiency disease)
ADAMTS3, CCBE1, CDAN1, IGFALS, PRKAR1A, FAT4 (Mild postnatal growth retardation)
SMUG1, YY1, PSMB6, DLL1, SIGLEC7 (Miller Fisher Syndrome)
HSD11B2, KNSTRN, REN, NR3C2, HSD11B1 (Mineralocorticoid Excess Syndrome, Apparent)
DSP, NAA10, SCN5A, SLC25A20, DSG2, TMEM43 (Missed heartbeat)
EDARADD, FLNA, NECTIN1, IFT122, EDAR (Missing all teeth)
SDS, SDHAF1, SARDH, SDHD, SDHB, SDHA (Mitochondrial Complex II Deficiency)
ITIH4, CCS, PINK1, TGFB2, LRRK2, CHCHD10, SOD1 (Mitochondrial pathology)
IDH1, GDNF, HEY1, IDH2, DTX1, GFOD3P, HES1 (Mixed Oligodendroglioma-Ependymoma)
ACE, ATP1A3, HTR2A, S100B, CLOCK (Mixed bipolar I disorder)
GRIA2, BCHE, CHAT, APOE, GRM2 (Mixed dementia)
CD79A, KIT, ANPEP, CD19, ITGAX (Mixed phenotype acute leukemia B/myeloid)
EGF, CNNM2, AIFM1, IRX5, TPP2, TBR1, TMEM70, TBX4 (Moderate global developmental delay)
ACE, IL6, ENPP1, NR0B2, TNF, DRD4 (Moderate obesity)
COL1A1, COL3A1, COL5A2, PLOD1, COL5A1, ZNF469 (Molluscoid pseudotumors)
KRT83, KRT81, KRT80, DSG4, KRT86 (Monilethrix)
MC3R, FTO, PCSK1, WNT10B, LEP, MC4R, LEPR, SIM1 (Monogenic Obesity)
INS-IGF2, KCNJ11, ABCC8, HNF1A, INS, GCK (Monogenic diabetes)
CREB1, GRIA1, GRIN2A, NOS1, OPRM1, OPRL1, MMP9 (Morphine Abuse)
GRIP1, RAI1, FRAS1, EYA1, SIX1, FREM2, EFTUD2 (Morphological abnormality of the middle ear)
CCT4, NTRK1, KIF1A, SCN11A, SCN9A, WNK1, RETREG1 (Morvan's Disease)
